Organism: Homo sapiens
Source: Enrichr library Transcription Factor PPIs
Set type: proteins that physically interact with the named protein or belong to its complex

Genes (29):
- TLK2 (tousled like kinase 2)
- PRDM1 (PR/SET domain 1)
- PROX1 (prospero homeobox 1)
- IRF8 (interferon regulatory factor 8)
- FOXP3 (forkhead box P3)
- FKBP4 (FKBP prolyl isomerase 4)
- RIPK2 (receptor interacting serine/threonine kinase 2)
- IRAK1 (interleukin 1 receptor associated kinase 1)
- PRRC2B (proline rich coiled-coil 2B)
- NFATC2 (nuclear factor of activated T cells 2)
- SPIB (Spi-B transcription factor)
- STAT6 (signal transducer and activator of transcription 6)
- PEG10 (paternally expressed 10)
- TRAF2 (TNF receptor associated factor 2)
- VPS35 (VPS35 retromer complex component)
- SPI1 (Spi-1 proto-oncogene)
- TOP1 (DNA topoisomerase I)
- CARM1 (coactivator associated arginine methyltransferase 1)
- HOXC11 (homeobox C11)
- ELP1 (elongator acetyltransferase complex subunit 1)
- ETV7 (ETS variant transcription factor 7)
- TRAF6 (TNF receptor associated factor 6)
- HOXB13 (homeobox B13)
- BATF (basic leucine zipper ATF-like transcription factor)
- MYD88 (MYD88 innate immune signal transduction adaptor)
- YTHDC2 (YTH N6-methyladenosine RNA binding protein C2)
- TLX3 (T cell leukemia homeobox 3)
- DEF6 (DEF6 guanine nucleotide exchange factor)
- UBC (ubiquitin C)

Gene list: IRF4
